Organism: Sus scrofa
Source: Gene Ontology annotations
Aspect: molecular function
Evidence codes: IEA electronic annotation

Genes annotated directly: enables, IEA (4):
EPX, LPO, MPO, PXDN

GO term: lactoperoxidase activity
Catalysis of the reaction: 2 a phenolic donor + H2O2 = 2 a phenolic radical donor + 2 H2O.
Identifier: GO:0140825
Parent terms: is a peroxidase activity
